# LRRK2 (leucine rich repeat kinase 2)

Organism: Homo sapiens
Source: KEA3, PTMsigDB library
Content: substrates from PTMsigDB

Substrates (16):
- RAB5B (RAB5B, member RAS oncogene family)
- NSF (N-ethylmaleimide sensitive factor, vesicle fusing ATPase)
- TP53 (tumor protein p53)
- MAPT (microtubule associated protein tau)
- EZR (ezrin)
- RDX (radixin)
- MSN (moesin)
- LRRK2 (leucine rich repeat kinase 2)
- RPS15 (ribosomal protein S15)
- MAP3K5 (mitogen-activated protein kinase kinase kinase 5)
- APP (amyloid beta precursor protein)
- AKT1 (AKT serine/threonine kinase 1)
- SNAPIN (SNAP associated protein)
- DNAJC6 (DnaJ heat shock protein family (Hsp40) member C6)
- SQSTM1 (sequestosome 1)
- RPS11 (ribosomal protein S11)
